# pontocerebellar hypoplasia type 1F

Organism: Drosophila melanogaster
Source: Alliance of Genome Resources disease annotations
Evidence codes: IEA electronic annotation

A pontocerebellar hypoplasia type 1 characterized by hypotonia, global developmental delay, poor overall growth, and dysmorphic facial features that has material basis in homozygous or compound heterozygous mutation in the EXOSC1 gene on chromosome 10q24.1.

Associated genes (1):
- Csl4 (Csl4): implicated via orthology, IEA based on CSL4 (Sce), EXOSC1 (Hsa)

Identifier: DOID:0112331
Synonyms: PCH1F
Parent terms: is a autosomal recessive disease; is a pontocerebellar hypoplasia type 1
